Organism: Homo sapiens
Source: Harmonizome dataset Pathway Commons Protein-Protein Interactions
Set type: interacting protein
Association: protein-protein associations from low-throughput or high-throughput protein-protein interaction data
Measurement: association by data aggregation

Genes (146):
- PRMT3 (protein arginine methyltransferase 3)
- ERP44 (endoplasmic reticulum protein 44)
- YES1 (YES proto-oncogene 1, Src family tyrosine kinase)
- YWHAZ (tyrosine 3-monooxygenase/tryptophan 5-monooxygenase activation protein zeta)
- NHERF2 (NHERF family PDZ scaffold protein 2)
- MPP7 (MAGUK p55 scaffold protein 7)
- SCAMP3 (secretory carrier membrane protein 3)
- DROSHA (drosha ribonuclease III)
- SMAD5 (SMAD family member 5)
- AMOT (angiomotin)
- POLR2A (RNA polymerase II subunit A)
- ZFYVE19 (zinc finger FYVE-type containing 19)
- PARD3 (par-3 family cell polarity regulator)
- STAT1 (signal transducer and activator of transcription 1)
- PATJ (PATJ crumbs cell polarity complex component)
- CTNNA1 (catenin alpha 1)
- TJP2 (tight junction protein 2)
- LATS1 (large tumor suppressor kinase 1)
- CPVL (carboxypeptidase vitellogenic like)
- FASN (fatty acid synthase)
- CTNNA2 (catenin alpha 2)
- TEAD1 (TEA domain transcription factor 1)
- USP9X (ubiquitin specific peptidase 9 X-linked)
- RASSF8 (Ras association domain family member 8)
- ITCH (itchy E3 ubiquitin protein ligase)
- TP63 (tumor protein p63)
- NHERF1 (NHERF family PDZ scaffold protein 1)
- PPP1CA (protein phosphatase 1 catalytic subunit alpha)
- DLG1 (discs large MAGUK scaffold protein 1)
- UBC (ubiquitin C)
- TEAD3 (TEA domain transcription factor 3)
- WBP1 (WW domain binding protein 1)
- ABL1 (ABL proto-oncogene 1, non-receptor tyrosine kinase)
- CSNK1D (casein kinase 1 delta)
- MOB1B (MOB kinase activator 1B)
- TSNAX (translin associated factor X)
- CCDC85C (coiled-coil domain containing 85C)
- IQGAP1 (IQ motif containing GTPase activating protein 1)
- GTPBP8 (GTP binding protein 8)
- CTNNB1 (catenin beta 1)
- THUMPD1 (THUMP domain 1 NAT10 acetyltransferase adaptor)
- BAG3 (BAG cochaperone 3)
- FBXW11 (F-box and WD repeat domain containing 11)
- NF2 (NF2, moesin-ezrin-radixin like (MERLIN) tumor suppressor)
- AKT1 (AKT serine/threonine kinase 1)
- UFM1 (ubiquitin fold modifier 1)
- CTNND1 (catenin delta 1)
- EP300 (EP300 lysine acetyltransferase)
- UBQLN2 (ubiquilin 2)
- ARID1A (AT-rich interaction domain 1A)
- TP53BP2 (tumor protein p53 binding protein 2)
- TP73 (tumor protein p73)
- MPDZ (multiple PDZ domain crumbs cell polarity complex component)
- WBP2 (WW domain binding protein 2)
- PAPOLA (poly(A) polymerase alpha)
- RUNX1 (RUNX family transcription factor 1)
- STK3 (serine/threonine kinase 3)
- TEAD4 (TEA domain transcription factor 4)
- VPS25 (vacuolar protein sorting 25 homolog)
- DYNLL2 (dynein light chain LC8-type 2)
- SMAD7 (SMAD family member 7)
- WWOX (WW domain containing oxidoreductase)
- DENND3 (DENN domain containing 3)
- PIN1 (peptidylprolyl cis/trans isomerase, NIMA-interacting 1)
- KIF5A (kinesin family member 5A)
- TBX5 (T-box transcription factor 5)
- YWHAH (tyrosine 3-monooxygenase/tryptophan 5-monooxygenase activation protein eta)
- TTC9C (tetratricopeptide repeat domain 9C)
- NEDD4L (NEDD4 like E3 ubiquitin protein ligase)
- FOXK1 (forkhead box K1)
- CREB1 (cAMP responsive element binding protein 1)
- YWHAB (tyrosine 3-monooxygenase/tryptophan 5-monooxygenase activation protein beta)
- UIMC1 (ubiquitin interaction motif containing 1)
- RUNX3 (RUNX family transcription factor 3)
- UNK (unk zinc finger)
- SMAD6 (SMAD family member 6)
- SUMO1 (small ubiquitin like modifier 1)
- UBE2D1 (ubiquitin conjugating enzyme E2 D1)
- SMARCD1 (SWI/SNF related BAF chromatin remodeling complex subunit D1)
- PRRG2 (proline rich and Gla domain 2)
- HYOU1 (hypoxia up-regulated 1)
- LIN7C (lin-7 cell polarity scaffold C)
- SMAD3 (SMAD family member 3)
- RTF1 (RTF1 homolog, Paf1/RNA polymerase II complex component)
- PDLIM7 (PDZ and LIM domain 7)
- UBXN7 (UBX domain protein 7)
- YWHAE (tyrosine 3-monooxygenase/tryptophan 5-monooxygenase activation protein epsilon)
- ATP5IF1 (ATP synthase inhibitory factor subunit 1)
- SULT1A1 (sulfotransferase family 1A member 1)
- PDHA1 (pyruvate dehydrogenase E1 subunit alpha 1)
- PRDX1 (peroxiredoxin 1)
- HSPA4L (heat shock protein family A (Hsp70) member 4 like)
- AMOTL2 (angiomotin like 2)
- BCL9L (BCL9 like)
- RAPGEF6 (Rap guanine nucleotide exchange factor 6)
- ARFIP1 (ARF interacting protein 1)
- RAE1 (ribonucleic acid export 1)
- EGFR (epidermal growth factor receptor)
- CDH3 (cadherin 3)
- STUB1 (STIP1 homology and U-box containing protein 1)
- SRSF2 (serine and arginine rich splicing factor 2)
- RAPGEF2 (Rap guanine nucleotide exchange factor 2)
- LIN7A (lin-7 cell polarity scaffold A)
- UBE2L3 (ubiquitin conjugating enzyme E2 L3)
- DPF2 (double PHD fingers 2)
- YWHAQ (tyrosine 3-monooxygenase/tryptophan 5-monooxygenase activation protein theta)
- MED28 (mediator complex subunit 28)
- SMAD1 (SMAD family member 1)
- SCLT1 (sodium channel and clathrin linker 1)
- DGCR8 (DGCR8 microprocessor complex subunit)
- HSPA4 (heat shock protein family A (Hsp70) member 4)
- FOXK2 (forkhead box K2)
- IGBP1 (immunoglobulin binding protein 1)
- NFE2 (nuclear factor, erythroid 2)
- DDX17 (DEAD-box helicase 17)
- TEAD2 (TEA domain transcription factor 2)
- ERBB4 (erb-b2 receptor tyrosine kinase 4)
- HSPH1 (heat shock protein family H (Hsp110) member 1)
- MOB1A (MOB kinase activator 1A)
- VPS4B (vacuolar protein sorting 4 homolog B)
- FBXW7 (F-box and WD repeat domain containing 7)
- YWHAG (tyrosine 3-monooxygenase/tryptophan 5-monooxygenase activation protein gamma)
- PALS1 (protein associated with LIN7 1, MAGUK p55 family member)
- PTPN14 (protein tyrosine phosphatase non-receptor type 14)
- ELAVL1 (ELAV like RNA binding protein 1)
- DYNLL1 (dynein light chain LC8-type 1)
- UBA2 (ubiquitin like modifier activating enzyme 2)
- AHCYL1 (adenosylhomocysteinase like 1)
- UBE2C (ubiquitin conjugating enzyme E2 C)
- UCHL3 (ubiquitin C-terminal hydrolase L3)
- LATS2 (large tumor suppressor kinase 2)
- TOM1 (target of myb1 membrane trafficking protein)
- PML (PML nuclear body scaffold)
- MCMBP (minichromosome maintenance complex binding protein)
- ARID1B (AT-rich interaction domain 1B)
- CDH1 (cadherin 1)
- DDX5 (DEAD-box helicase 5)
- NIN (ninein)
- MAP2K1 (mitogen-activated protein kinase kinase 1)
- NUBP2 (NUBP iron-sulfur cluster assembly factor 2, cytosolic)
- BTRC (beta-transducin repeat containing E3 ubiquitin protein ligase)
- KLF5 (KLF transcription factor 5)
- RUNX2 (RUNX family transcription factor 2)
- LONP2 (lon peptidase 2, peroxisomal)
- AMOTL1 (angiomotin like 1)
- HNRNPU (heterogeneous nuclear ribonucleoprotein U)

Set: YAP1
Yes-associated protein 1. This gene encodes a downstream nuclear effector of the Hippo signaling pathway which is involved in development, growth, repair, and homeostasis. This gene is known to play a role in the development and progression of multiple cancers as a transcriptional regulator of this signaling pathway and may function as a potential target for cancer treatment. Alternative splicing results in multiple transcript variants encoding different isoforms. [provided by RefSeq, Aug 2013] (NCBI Entrez Gene Database, 10413)
Link: http://www.ncbi.nlm.nih.gov/gene/10413
